microRNA set: positive regulation of inflammatory response to wounding (GO:0106016)
Species: Homo sapiens
Database: miEAA, GO Annotations indirect mature

microRNAs (77):
hsa-miR-92a-2-5p, hsa-miR-6836-5p, hsa-miR-6824-5p, hsa-miR-588, hsa-miR-1229-3p, hsa-miR-939-5p, hsa-miR-5191, hsa-miR-4763-3p, hsa-miR-4278, hsa-miR-6782-5p, hsa-miR-7845-5p, hsa-miR-6763-5p, hsa-miR-5787, hsa-miR-4468, hsa-miR-4456, hsa-miR-1207-5p, hsa-miR-541-3p, hsa-miR-17-5p, hsa-miR-659-3p, hsa-miR-3166, hsa-miR-605-3p, hsa-miR-4700-5p, hsa-miR-4667-5p, hsa-miR-6132, hsa-miR-320b,
hsa-miR-8089, hsa-miR-3126-5p, hsa-miR-8056, hsa-miR-6808-5p, hsa-miR-6766-5p, hsa-miR-654-5p, hsa-miR-376c-5p, hsa-miR-608, hsa-miR-3939, hsa-miR-4429, hsa-miR-4253, hsa-miR-3150a-3p, hsa-miR-3175, hsa-miR-7114-5p, hsa-miR-4651, hsa-miR-4761-3p, hsa-miR-1324, hsa-miR-4489, hsa-miR-3714, hsa-miR-3691-5p, hsa-miR-8485, hsa-miR-6789-5p, hsa-miR-185-3p, hsa-miR-4492, hsa-miR-6756-5p,
hsa-miR-320a-3p, hsa-miR-6862-5p, hsa-miR-6875-5p, hsa-miR-320d, hsa-miR-3151-5p, hsa-miR-107, hsa-miR-6873-5p, hsa-miR-4731-5p, hsa-miR-4283, hsa-miR-124-3p, hsa-miR-6825-5p, hsa-miR-5001-5p, hsa-miR-762, hsa-miR-29b-3p, hsa-miR-376b-5p, hsa-miR-320c, hsa-miR-92b-3p, hsa-miR-6769a-5p, hsa-miR-4505, hsa-miR-4498, hsa-miR-4752, hsa-miR-1343-5p, hsa-miR-9-3p, hsa-miR-940, hsa-miR-6893-5p,
hsa-miR-6769b-5p, hsa-miR-9-5p
